# filamin binding

Organism: Gallus gallus
Source: Gene Ontology annotations
Aspect: molecular function
Evidence codes: IBA biological aspect of ancestor; IEA electronic annotation

Binding to a filamin, any member of a family of high molecular mass cytoskeletal proteins that crosslink actin filaments to form networks and stress fibers. Filamins contain an amino-terminal alpha-actinin-like actin binding domain, which is followed by a rod-domain composed of 4 to 24 100-residue repetitive segments including a carboxy-terminal dimerization domain.

Genes annotated directly (3):
- FBLIM1 (filamin binding LIM protein 1): enables, IBA; IEA
- RFLNA (refilin A): enables, IEA; IBA
- RFLNB (refilin B): enables, IEA; IBA

Genes annotated directly: enables, IEA (6):
DPYSL3, DPYSL4, HSPB7, MICALL2, NEBL, TMEM67

Identifier: GO:0031005
Synonyms: filamin C binding; filamin-B binding
Parent terms: is a cytoskeletal protein binding
